Organism: Homo sapiens
Source: ChEA3 tissue library, upper GI
Content: genes co-expressed with the factor in samples of this tissue

Co-expressed genes (300):
ATAD2B, RPUSD2, RP11-757C15.4, MVB12A, ENPP7P10, MSX2, GAS1, NOL8, NRIP3, KRT8P51, COL24A1, FAN1, CNGA3, IL17B, RP11-261C10.7, ZNF559-ZNF177, RP11-95P9.1, AC013429.5, GPC4, PHF21A, ACOX3, FRMD8P1, FREM1, RP11-112N19.2, FBXO5,
IL17RD, ATF2, PGGT1B, ZNF449, CHST3, TASOR2, SRGAP2D, RPS3AP6, DIP2B, SOST, GFM2, RP11-613F7.1, PTMAP8, OR2A9P, FGF1, FTH1P3, EFNB3, METTL15, CPHL1P, PPP1R8, AP000866.1, PGAM1P5, ABCG5, RP11-161H23.8, COA5,
COPA, PRX, GATAD2B, HSPA1A, CTDSPL, ALMS1, ZNF132, FOS, CLMN, HDAC6, RAF1, GFPT1, GPCPD1, RAB28, CITED2, RP4-778K6.1, AC105402.3, JCAD, AC013399.3, PMS2P3, RP3-423B22.5, PSTK, RADIL, SETBP1, MAGEB3,
RP11-244J10.1, RP11-558O12.1, SNX7, RP11-177C12.4, KARS1P1, HYPK, SNIP1, TMEM213, RLF, SF3B1, KSR1, ATP5MC2P3, ZNF618, WHAMMP2, SP3, ANKRD36BP1, RP11-158N24.1, SEC24A, AC010240.2, CYP3A4, MDGA1, RPL26P34, NSD1, RPL18AP2, LDHBP2,
RPL23AP74, OGT, FABP5P11, SCFD1, HNRNPH1, FAM133CP, PALM3, DDX31, MSANTD2, RP11-445N18.3, INTS9, OR7E5P, PCDHB3, ERBIN, EXOC2, GALNT7, HNF4G, SEPTIN5, DUSP6, ARID2, SS18L1, PCDHB7, IGDCC3, LIN54, RP11-632C17__A.1,
CTD-3214H19.12, FGF22, RP11-159H22.1, GDF6, KLHL42, KMT2C, NUP160, SFMBT2, RP11-281O15.7, ISY1, HOXC4, MAP3K4, DUSP19, CRTC3, RPL31P2, SLC33A2, AVPR1A, RPL5P23, RPS2P52, ZFHX4, RP11-798K23.5, SEMA6C, UBP1, DENND4A, LRRC3,
CTD-2369P2.12, CNNM3, RPL13AP6, MAU2, RP11-57C13.5, TBCCD1, DDX17, RP11-390M11.1, FAT4, AHCYL1, RPL32P34, MLXIPL, METTL6, COLGALT2, SMCHD1, DOCK1, CTC-458A3.1, CAMSAP2, UBE2F-SCLY, PDS5A, VIL1, CTNNB1, ADGRL2, ERLIN1, MOV10L1,
TTC13, CD55, PPP1R9A, CMB9-22P13.1, TFG, ZNF354A, ADAM19, LAMB1, MAGOH, CPED1, TATDN1P1, ANKDD1B, CDH11, CDK20, KDM1B, GIT2, GAB1, CYP27C1, PHF3, VPS54, TAS2R31, CTB-78O21.1, TAS2R20, AP4E1, GAB2,
AP5B1, RPSAP61, CCDC8, LRIG1, CDK5RAP3, CRISPLD1, UBR3, NOC2LP1, FREM2, PEG3, AC079834.1, PDE8A, ARRDC3, ARID1A, XPNPEP2, TNRC6C, CTD-3131K8.1, UFL1, MMS19, THUMPD3, SLC9A9, CDIPT, PRKCI, RP11-592N21.1, HAPLN4,
NID1, CA5BP1, SPIN1, PIK3R4, BLTP1, MOCS1, CELP, CASP14, CHD1, TBCK, MAN1B1, DMXL1, DST, GORASP2, SETD1B, AC145212.1, GPC6, PDGFRA, RPS19P1, SC22CB-1E7.1, RPL23AP65, SELENOP, AP004289.2, RP11-615I16.1, OR7E21P,
PIK3AP1, PTGR3, RP11-377D9.1, TIMCC, CCDC50, LIFR, OTUD1, IER5, TSPYL2, LONRF2, RP11-599B13.6, RIMBP3C, RPL26P3, RP11-677M14.6, RP11-574F21.3, SRPRB, NAPEPLD, ROR1, PIP4P2, DECR1, CDC14B, CTD-2410N18.1, CBX4, RPL17P50, GTF2H2B,
AC005086.2, ZBTB6, ENTPD4, FNDC3B, RP1-37M3.8, CYP1B1, FAT1, SNRPGP18, AC006994.1, DEPDC5, TAS2R19, ZNF207, HECTD4, MREG, ARGFXP2, TECPR1, PLCG2, RP11-1084A12.1, EPHA7, ZNF214, RP11-253E3.1, UPF3AP2, RP11-575G13.2, ZNF318, USO1

Transcription factor: ZKSCAN8 (zinc finger with KRAB and SCAN domains 8)
